Disease: polycystic liver disease
Species: Mus musculus
Database: Rat Genome Database disease ontology annotations
Description: A liver disease that is characterized by the presence of multiple cysts located in the liver.
Identifier: DOID:0050770
Synonyms: congenital cystic disease of liver; congenital cystic liver disease; congenital hepatic cyst; fibrocystic liver disease
Parent terms: is a autosomal dominant disease; is a liver disease; is a Cysts
Child terms with annotated genes: polycystic liver disease 2 (1); polycystic liver disease 3 (1); polycystic liver disease 4 (1); polycystic liver disease 1 (5)
Evidence codes: IAGP association of genotype and phenotype; IEP expression pattern; IMP mutant phenotype; ISO sequence orthology

Genes annotated directly (11):
- Ucp2 (uncoupling protein 2 (mitochondrial, proton carrier)): IAGP from MouseDO
- Alg8 (ALG8 alpha-1,3-glucosyltransferase): ISO from ClinVar PMID:19862844
- Prkcsh (protein kinase C substrate 80K-H): IAGP from MouseDO; ISO from CTD PMID:21685914
- Alg9 (ALG9 alpha-1,2-mannosyltransferase): ISO from ClinVar PMID:25741868
- Cdc25a (cell division cycle 25A): treatment, IMP PMID:22155366
- Pkhd1 (polycystic kidney and hepatic disease 1): IMP PMID:18202188; ISO from ClinVar PMID:12874454
- Sec63 (SEC63 homolog, protein translocation regulator): ISO from CTD PMID:21685914
- Gpbar1 (G protein-coupled bile acid receptor 1): IEP PMID:28543567 | treatment, IMP PMID:28543567
- Lrp5 (low density lipoprotein receptor-related protein 5): ISO from ClinVar PMID:25741868
- Pkd1 (polycystin 1, transient receptor potential channel interacting): IMP PMID:9988265 | severity, IMP PMID:21685914
- Ganab (alpha glucosidase 2 alpha neutral subunit): ISO from ClinVar PMID:25741868; ISO PMID:27259053; ISO PMID:31462075

Further genes annotated to more specific terms (1):
Hdac6
